Kinase: INSR (insulin receptor)
Species: Homo sapiens
Database: KEA3, PhosD.All library
Content: substrates predicted by PhosD

Predicted substrates (425):
KIT, PTPN18, CLK2, PIK3CB, WAS, CSF2RB, CDKL2, BCAR1, FYN, CIB1, RET, MYRIP, PRKCA, CAMK2G, PRKCQ, FLT1, BLNK, NEB, BLK, MAP3K14, PLCD1, IL2RG, TGFBR1, CD2AP, CSF1R,
PTPRF, CSK, PTPN6, CAMK1, FGR, SYK, ILK, CYTH2, GAB1, SH2B1, DOK1, SPTAN1, SNX18, KIF1B, DLG3, SPTBN1, DCC, SH2D3A, PLCB3, DDR2, S100A7, CBLC, USP20, TNIK, EPS8L2,
DOCK11, MYO10, CXCR4, INPPL1, LYN, ARHGEF11, BCAR3, ITSN2, LNX2, PIK3R3, TNK2, CHD3, MAP3K4, PTPN1, CLK1, SLC25A13, RIPK2, EPOR, CSF2RA, GRB2, CD38, IKBKB, EPHB1, ORM1, ITSN1,
CBLL1, BMX, FLT4, MINK1, HSDL2, LTK, MOK, TNS1, OSTF1, TYK2, MARCHF2, DAB2IP, IL4R, SNTA1, BRCA1, EZR, MYO9B, TGFBR2, MTHFD1, SRMS, TRAF6, PTPRA, GAB3, GHR, STAM2,
FASN, TIE1, IKBKE, KCNIP3, SPTA1, ARHGAP26, DUSP15, TYRO3, CCKBR, CYTH3, DOK2, MAP4K1, NTRK3, EFS, PTPN22, DRD2, DOCK3, TEC, ACTN1, CAMKK1, NCK2, RCHY1, DST, ACTN4, SLA,
ACLY, PPP3R1, NEO1, NCK1, NTRK1, PRKCD, AGAP2, SHANK2, TBK1, RNF41, FLT3, PTPRK, FRK, MAP2K6, MYO7A, CAMKK2, IFNAR1, GRB10, PIK3CA, GRK4, NTRK2, IGF1R, AMBP, PTPRG, STAT6,
INSR, DAB2, DOK4, USP33, ARAP1, AURKB, GRB7, LCK, UBA1, PLCG2, UBASH3A, USP39, EPHA3, KDM5C, ARHGAP5, MYLK, GRAP, SRC, STAT5A, MAPK14, PKN2, SAE1, MYCBP2, EPHA8, UHRF2,
TEK, HDAC6, SOCS7, TNS3, CTTN, CRKL, PIK3R1, TRIM13, SH2D1B, MAPK1, EPS8, RASA1, FRS2, IL2RB, SH3GL3, ABL2, CAMK2D, MAPK8IP2, PPIL2, S100B, CBL, ARHGAP1, CAPN2, ERBB3, PTPRO,
DAPK1, SH2B2, ITK, HGS, ASAP2, RBSN, LATS1, NEDD9, AIRE, TTBK2, PXK, IL7R, S100A8, MAP3K5, IRS4, EPHA2, IL6R, PTK6, PLD2, MAPK8, SH3GL2, GPR37, TRAF4, GAPVD1, COP1,
GRK2, SHB, TSHR, BIN1, STK38, AMFR, ECT2, PIK3R2, DUSP23, PIK3C2B, DDR1, SOS1, SSTR2, GRB14, PLCG1, STAT5B, MAP3K11, PTPN14, FER, BCR, TTN, PTPN11, YES1, QRFPR, BMI1,
PIK3CG, CBLB, STK11, MAPKAPK2, RING1, CAPNS1, MAPK6, STAT4, MET, DOCK1, APPL1, STAT3, ARAF, TRAF2, PTAFR, IQGAP1, GRAP2, SH3KBP1, EGFR, SORBS1, SOS2, GTF2H1, SLA2, AMPH, CSNK2A2,
MARK2, RNF5, CAMK2B, MST1R, JAK1, DCUN1D1, CAMK2A, USP16, ERBB2, CAMK4, PIK3C3, PTPN12, SQSTM1, VAV1, FGFR2, IL6ST, SORBS2, MAST1, VAV2, SOCS2, SOCS6, IRS1, RAF1, LRP1, PTK2B,
MAPK3, PDGFRB, SOCS1, TRIM72, ERBB4, SH2D2A, HUWE1, ARHGAP32, HSD17B12, AXL, TLN1, CSNK2A1, MAP2K1, USP13, AKT1, IRS2, CHUK, PIK3CD, PDGFRA, PPEF1, UBASH3B, PTPN2, MAPK4, STAP2, GRK5,
FES, PRKCI, MAST2, STUB1, HTR2A, PTK2, TNS4, S100A9, MYBPC1, XIAP, HSH2D, ABL1, PTEN, PTPN23, ITGB4, STAP1, RIPK3, RNF2, TRIM8, MPL, SHC3, GRK6, TRIM21, KDR, SH3BP2,
FYB1, FABP4, PTPRB, INPP5D, ARHGAP17, RYR2, OPRM1, PPEF2, CDK1, GAB2, FNBP1, PTPN4, MTHFD1L, CAPN1, HSD17B4, RIOK3, DLG1, MYO1E, DNM1, ABI1, BRPF3, GRK1, FLNC, JAK2, STAT1,
HTR2C, SH2D1A, PTPN9, ZAP70, SORBS3, LRRK2, DNM2, PSTPIP1, MAST3, MYLK2, VAV3, ARHGEF7, DOK5, MAP3K1, ADRB2, RYR1, JAK3, LRRK1, LIFR, RANBP2, AMHR2, ASAP1, MAP3K7, ALK, SHANK3,
IQGAP2, PRKDC, CRK, MAP3K3, BTK, FGFR1, RDX, WNK1, HCK, DBNL, SRPK1, MAP3K8, PTPRJ, SHC1, GAPDH, INSRR, RAD23B, GSK3B, PHKG1, SUPT6H, ROS1, NBR1, PRKCG, CMIP, LCP2
